# presynaptic membrane

Organism: Sus scrofa
Source: Gene Ontology annotations
Aspect: cellular component
Evidence codes: IBA biological aspect of ancestor; IEA electronic annotation; ISS sequence or structural similarity

A specialized area of membrane of the axon terminal that faces the plasma membrane of the neuron or muscle fiber with which the axon terminal establishes a synaptic junction; many synaptic junctions exhibit structural presynaptic characteristics, such as conical, electron-dense internal protrusions, that distinguish it from the remainder of the axon plasma membrane.

Genes annotated directly (7):
- PDE2A (phosphodiesterase 2A): located in, ISS
- ATP2B1 (ATPase plasma membrane Ca2+ transporting 1): located in, IEA; ISS
- NECTIN1 (nectin cell adhesion molecule 1): located in, ISS; IEA
- SYT1 (synaptotagmin 1): is active in, IEA | located in, IEA
- CHRNA7 (cholinergic receptor nicotinic alpha 7 subunit): is active in, IBA; IEA
- SCRIB (scribble planar cell polarity protein): colocalizes with, IEA
- KCTD8 (potassium channel tetramerization domain containing 8): is active in, IEA | located in, IEA

Genes annotated directly: is active in, IEA (23):
- ATP2B2 (ATPase plasma membrane Ca2+ transporting 2)
- CADM1 (cell adhesion molecule 1)
- CHRNA4 (cholinergic receptor nicotinic alpha 4 subunit)
- CNR1 (cannabinoid receptor 1)
- CNTN1 (contactin 1)
- CNTN5 (contactin 5)
- CNTN6 (contactin 6)
- CTNNB1 (catenin beta 1)
- EPHA4 (EPH receptor A4)
- EPHB2 (EPH receptor B2)
- ERBB2 (erb-b2 receptor tyrosine kinase 2)
- ERBB4 (erb-b2 receptor tyrosine kinase 4)
- FLRT2 (fibronectin leucine rich transmembrane protein 2)
- GABRR1 (gamma-aminobutyric acid type A receptor subunit rho1)
- GPR151 (G protein-coupled receptor 151)
- HTR1B (5-hydroxytryptamine receptor 1B)
- KCNJ3 (potassium inwardly rectifying channel subfamily J member 3)
- KCNJ9 (potassium inwardly rectifying channel subfamily J member 9)
- PCDH17 (protocadherin 17)
- RGS7BP (regulator of G protein signaling 7 binding protein)
- RGS9 (regulator of G protein signaling 9)
- SLC1A6 (solute carrier family 1 member 6)
- VWF (von Willebrand factor)

Genes annotated directly: is active in, IBA (15):
SLC6A2, RIMS1, IGSF21, DRD2, UNC13A, GRIK3, ADGRL1, RAB3GAP2, RIMS3, GRIPAP1, ADAM23, CADM3, EFNB1, KCNC4, EFNB2

Genes annotated directly: located in, IEA (27):
A0A287A4G3 A0A287AG03 ADCY8 CHRNB2 CNTNAP4 F1RQP6 FMR1 GABBR1 GAD2 GRIK4 GRIN2A GRM3 IL31RA KCTD12 KCTD16 LOC100155738 LRFN3 NRXN1 OTOF PI4K2A PRRT2 SLC5A7 SYAP1 SYP SYT7
TENM2 ZNRF2

Genes annotated directly: is active in, IBA | located in, IEA (6):
- GRIK2 (glutamate ionotropic receptor kainate type subunit 2)
- GRIK5 (glutamate ionotropic receptor kainate type subunit 5)
- KCNC1 (potassium voltage-gated channel subfamily C member 1)
- KCNC2 (potassium voltage-gated channel subfamily C member 2)
- KCNC3 (potassium voltage-gated channel subfamily C member 3)
- UNC13C (unc-13 homolog C)

Further genes annotated to more specific terms (17):
A0A287AA37, C1QA, C1QC, CACNA1A, CACNA2D1, CACNA2D3, CPLX3, FZD3, HCN1, ITGA3, LPAR2, NRXN3, NTM, NTNG2, SNAP91, STX11, STX2

Identifier: GO:0042734
Synonyms: pre-synaptic membrane; presynaptic plasma membrane
Parent terms: is a synaptic membrane; part of presynapse
Child terms with annotated genes: presynaptic active zone membrane (20); presynaptic endocytic zone membrane (2); extrinsic component of presynaptic membrane (4)
